Organism: Mus musculus
Source: MSigDB 2026.2.Mm, Mammalian Phenotype Ontology

Members (182):
Rnf130, Cyp27a1, P2ry13, Pex3, Trmt10a, Orm2, Nos3, Abca8b, Nr2c2, Fmo5, Abca1, Bmal1, Prlhr, Cebpa, Tars3, Ostm1, Slc2a8, Fto, Lrp5, Npc1l1, Ces1d, Hikeshi, Nr1d1, Pah, Lcat,
Tm6sf2, Gpr12, Scp2, Dars2, Mir122, Pon1, Mgat4b, Plaat1, Reg3g, Wdtc1, Aldh2, Samd1, Pon3, Kif13b, Col6a3, Alox5, Cpe, Usp11, Sirt3, Glra4, Pdyn, Tmem205, Cldn12, Ldlr, Cmklr2,
Dusp26, Sec14l2, Apoe, Tecr, Sptbn1, Gt(ROSA)26Sor, Ldlrap1, Wrap53, Sar1b, Ltbp1, Adipor2, Saa3, Soat2, Apoa5, Lama5, Lepr, Acsm3, Nr1h3, Gm20646, Tbc1d10a, Lipa, Flvcr2, Slc25a21, Stard4, Angptl4,
Rnf145, Gcgr, Angptl3, Prkab1, Pon2, Uox, Apoc3, Mogat2, Lcn2, Lpl, Mta1, Snx5, Ppard, Lrp6, Hif1an, Slc3a1, Akap9, Sec24a, Ak4, Ccdc77, Irgm1, Mtor, Slc16a2, Lmna, Fgd4,
Apobec1, Ces1g, Fbf1, Ct45a, Nsun2, Brd7, Apob, Tmem163, Kcne3, C1qtnf2, Ffar4, Bbs4, Hsd11b1, Uts2, Aifm3, Kit, Scarb1, Lep, Galnt11, Pla2g12b, Wdr47, Miga2, Smyd2, St18, Cdca8,
Csnk1g3, Gpihbp1, Cyb561, Cspg4, Ilrun, Eif4e3, Nr0b2, Malrd1, Mecp2, Pitpnc1, Txnip, Lncenc1, Slc29a3, Setd1a, Eps15, Snx8, Nr0b1, Ap2a2, Mbtps1, Optn, Tchp, Dbn1, Agtr2, Sec16b, Phf8,
Serpina12, Fam234b, Duoxa2, Actb, Mta3, Prkar2b, Trappc9, Apoa1, Ube3b, Hells, Tex261, Gpr142, Lpin1, Esco1, Sidt2, Arhgap22, Tmem41b, Gpr82, Pdzk1, Tm9sf4, Ghr, Mttp, Echdc1, Pcsk9, Ampd2,
Oxtr, Samd4, Pltp, Tlr2, Fhip2b, Ehmt1, Ccdc92

Set: MP_ABNORMAL_CIRCULATING_NON_HDL_CHOLESTEROL_LEVEL
any anomaly in the amount in the blood of non-HDL cholesterol
Exact source: MP:0020151
